Carfentanil Action Pathway
Rattus norvegicus, SMPDB, Enrichment Map gene sets

Identifier: SMP0000414
Note: members projected from human orthologs

Genes (27):
- Atp1a1 (ATPase Na+/K+ transporting subunit alpha 1)
- Atp1a2 (ATPase Na+/K+ transporting subunit alpha 2)
- Cacna1a (calcium voltage-gated channel subunit alpha1 A)
- Oprm1 (opioid receptor, mu 1)
- Pcsk2 (proprotein convertase subtilisin/kexin type 2)
- Slc6a2 (solute carrier family 6 member 2)
- Atp1b2 (ATPase Na+/K+ transporting subunit beta 2)
- Adra1a (adrenoceptor alpha 1A)
- Fxyd2 (FXYD domain-containing ion transport regulator 2)
- Grin2a (glutamate ionotropic receptor NMDA type subunit 2A)
- Slc6a3 (solute carrier family 6 member 3)
- Atp1a4 (ATPase Na+/K+ transporting subunit alpha 4)
- Kcnd2 (potassium voltage-gated channel subfamily D member 2)
- Chrnb2 (cholinergic receptor nicotinic beta 2 subunit)
- Cacna2d2 (calcium voltage-gated channel auxiliary subunit alpha2delta 2)
- Cacnb1 (calcium voltage-gated channel auxiliary subunit beta 1)
- Atp1a3 (ATPase Na+/K+ transporting subunit alpha 3)
- Htr1a (5-hydroxytryptamine receptor 1A)
- Atp1b3 (ATPase Na+/K+ transporting subunit beta 3)
- Scn1b (sodium voltage-gated channel beta subunit 1)
- Pomc (proopiomelanocortin)
- Scn10a (sodium voltage-gated channel alpha subunit 10)
- Drd1 (dopamine receptor D1)
- Grin1 (glutamate ionotropic receptor NMDA type subunit 1)
- Slc6a4 (solute carrier family 6 member 4)
- Chrna4 (cholinergic receptor nicotinic alpha 4 subunit)
- Atp1b1 (ATPase Na+/K+ transporting subunit beta 1)
